Organism: Homo sapiens
Source: miEAA, miRTarBase mature

microRNAs (29):
- hsa-miR-4510
- hsa-miR-766-5p
- hsa-miR-155-3p
- hsa-miR-6129
- hsa-miR-4739
- hsa-miR-7106-5p
- hsa-miR-335-5p
- hsa-miR-1255b-2-3p
- hsa-miR-6875-5p
- hsa-miR-1301-3p
- hsa-miR-3126-5p
- hsa-miR-6133
- hsa-miR-4731-5p
- hsa-miR-4487
- hsa-miR-6834-5p
- hsa-miR-3685
- hsa-miR-5684
- hsa-miR-3667-3p
- hsa-miR-659-5p
- hsa-miR-6130
- hsa-miR-192-5p
- hsa-miR-6127
- hsa-miR-1321
- hsa-miR-6077
- hsa-miR-4710
- hsa-miR-3665
- hsa-miR-4756-5p
- hsa-miR-215-5p
- hsa-miR-125a-3p

microRNA set: WNT3
